# abnormal deltoid tuberosity morphology

Organism: Mus musculus
Source: Mouse Genome Informatics, Mammalian Phenotype annotations of single-gene genotypes

any structural anomaly of a rough elevation at the middle of the lateral side of the shaft of the humerus to which the deltoid muscle attaches

Genes whose perturbation gives this phenotype (12):
- Amer1 (APC membrane recruitment 1): Amer1<tm1.2Nbar>/Y PMID:21571217
- Cpap (centrosome assembly and centriole elongation protein): Cpap<tm1a(EUCOMM)Wtsi>/Cpap<tm1a(EUCOMM)Wtsi> PMID:23166506
- Foxc1 (forkhead box C1): Foxc1<tm1Blh>/Foxc1<tm1Blh> PMID:9635428
- Hoxc8 (homeobox C8): Hoxc8<tm1Phb>/Hoxc8<tm1Phb> PMID:11311170
- Hoxd9 (homeobox D9): Hoxd9<tm1Ipc>/Hoxd9<tm1Ipc> PMID:8625797
- Nabp2 (nucleic acid binding protein 2): Nabp2<tm1.2Nfel>/Nabp2<tm1.2Nfel> PMID:22940690
- Nsun2 (NOL1/NOP2/Sun domain family member 2): Nsun2<tm1a(EUCOMM)Wtsi>/Nsun2<tm1a(EUCOMM)Wtsi> PMID:24652767
- Ostm1 (osteopetrosis associated transmembrane protein 1): Ostm1<om>/Ostm1<om> PMID:23160729
- Pax1 (paired box 1): Pax1<un-i>/Pax1<un-i> PMID:16093716
- Stac3 (SH3 and cysteine rich domain 3): Stac3<tm1a(KOMP)Wtsi>/Stac3<tm1a(KOMP)Wtsi> PMID:23818578
- Tbx15 (T-box 15): Tbx15<tm1Akis>/Tbx15<tm1Akis> PMID:15652702
- Tent5a (terminal nucleotidyltransferase 5A): Tent5a<m1Mhda>/Tent5a<m1Mhda> PMID:26803617

Further genes annotated to more specific terms (8):
Bmper, Cacna1s, Ccd, Runx2, Scx, Sox9, Tgfb2, Tgfbr3

Identifier: MP:0004353
Synonyms: abnormal deltoid crest; abnormal deltoid eminence; abnormal deltoid impression; abnormal deltoid process; abnormal deltopectoral crest morphology
Parent terms: is a abnormal humerus morphology
Child terms with annotated genes: absent deltoid tuberosity (10)
